Organism: Homo sapiens
Source: ChEA3 tissue library, heart
Content: genes co-expressed with the factor in samples of this tissue

Co-expressed genes (300):
ZNF599, SPRTN, ZNF547, METTL14, RP11-705C15.2, HSD17B7, ZNF14, COG8, ZBED8, CHUK, KLHL35, ZFAND1, RP11-460G11.2, CCDC134, CCT6B, SLU7, PTPRR, ZNF586, SPATA1, MORC3, HSD17B7P2, ST20-MTHFS, PMS2P4, LRRC37A5P, AC003002.6,
ZNF563, CCDC163, PHOSPHO2, CCDC142, NAP1L5, CCDC127, RBM14-RBM4, ZNF887P, ZNF75D, PAPOLG, TBC1D23, NUDT13, HSPA13, CD3G, ACTL10, ZNF454, ZNF184, RAB2B, SAP30, NECAP1, ABCG5, PRMT9, PPP4R1L, P2RY12, ZNF565,
H2BC27P, PMS2P1, POP4, TMEM253, TTLL9, RELCH, CDNF, RAD51AP2, MIA2, ZSCAN23, ASCC1, TRMT10A, ZNF570, PLAG1, RP4-613B23.5, U91328.2, TRIM23, ZNF790, RP11-767L7.1, FDXACB1, ELL2P1, MINDY4, IL5RA, PIBF1, SLC16A14,
SMIM17, RPL7P9, CLIC4P1, CTD-2192J16.24, GDF9, SMIM11B, CH17-270A2.2, RP11-572F4.1, H2BC15, ARHGEF33, RP11-483G21.3, CTC-360J11.4, AC074367.1, KRT10-AS1, RP11-540D14.8, PXT1, RP11-677N16.1, C11orf65, GUCY1B2, MED31, RP11-154D6.2, UBTFL9, ZC2HC1C, TIGD6, MTMR12,
ZNF79, RPH3A, CDKL1, AC006033.22, ASS1P2, ZNF429, SHF, RP11-108F13.2, RP11-302B13.1, MTHFD2P1, SLC35G6, RP11-181D18.4, SLC46A2, RP11-403I13.10, MS4A3, DUSP11, ZNF791, SLC26A4, ETV2, AC004386.4, PLA2G12AP1, RP11-480G7.2, RP11-497H16.8, TRAF6, RP11-688H10.1,
MTCO3P11, RP11-792A8.1, RPL21P8, ANKRD34A, ARB2A, LPAR6, RP11-114H7.1, PMS2P2, UBTFL11, TBC1D5, CDPF1, RP11-751K21.1, CFAP206, C2orf76, C9orf43, CDADC1, CHM, RP11-665C16.1, PEX2, SDHCP1, ACTG1P24, CCDC89, ZNF333, DNAI7, TASL,
RP11-293B7.1, TPM3P7, RP11-449L13.2, UBTFL3, FCRLB, C10orf62, SPIDR, RP11-618P17.4, OR52W1, UBQLN3, HNRNPA1P12, PIH1D2, TYW1B, SDR42E2, THAP9, RNF43, SLC6A14, SUPT20HL2, GPS2P2, RPP30, PCNX2, FBXO47, HIGD2B, RPL7AP64, GMCL1P2,
NAP1L1P2, PGAM1P3, AC104389.1, RP11-382B18.3, CTD-2544L4.1, ALOX12P1, KRABD5, TGDS, RLN1, IHO1, ZNF77, ZNF343, AC003682.17, TIMM9P3, CCNJP1, EAPP, ISCA2P1, UBE2MP1, ZNF230, RPL10P5, KB-67B5.12, HNRNPA1P73, VSIG8, LIMS4, ITCH,
RIC1, RP4-791K14.2, APPBP2, RFESD, MIOX, CD28, AC104389.2, FBXL2, AL590235.1, RP11-628J14.1, TTC39C, CTD-2102P23.1, RP11-277P12.6, YPEL4, AL590762.11, AC003973.1, CNR2, CRNKL1, NXNL1, ZNF721, PMS2P7, ZNF44, PRDX3P4, NUTM2HP, CT476828.20,
ZNF132, RHOXF2B, LNP1, DBF4P1, RP5-1049N15.2, BTN2A3P, ERICH6B, UBTFL6, CCDC90B, GAPDHP68, ZNF235, HELQ, ZNF890P, HOXD1, C17orf67, HTATSF1P1, IL23A, BORCS5, RPL24P7, TMEM185AP1, PSG2, RP11-193H5.8, CYP51A1P3, UST, WDR44,
AC004980.7, ARHGAP11B, SLC60A2P1, ZNF248, ATRAID, DUSP10, DNAJC17, CTD-2006C1.10, SLC9B1, MIER3, EFCAB13, TENT4A, RPL12P12, FRS2, C11orf91, CNGB3, CXorf65, TMEM239, ZNF37A, ZNF543, ASXL2, EIF4A2, DPH6, CRPPA, LMBR1,
AC010522.1, DOP1A, BET1, PMS2CL, RPS4XP6, RPL7AP60, RP11-358L22.2, CCDC191, MYNN, IMMP1L, ZNF615, MAGOH2P, ZNF595, NTN5, ACSM6, KLHL11, NEK8, XRCC6P2, RP11-54D18.2, TYW1, ODAD1, ZNF684, CYP8B1, EIF1AX, C2

Transcription factor: ZNF487 (zinc finger protein 487)
